Organism: Homo sapiens
Source: ChEA3 tissue library, retina
Content: genes co-expressed with the factor in samples of this tissue

Co-expressed genes (300):
LRP10, TNS3, FURIN, RRBP1, BCAR1, NEK6, SLC12A4, SYDE1, ZNF628, MAN2B2, CDC42EP1, B3GNT9, SCAF1, KIF1C, GIPC1, SLC10A3, SDF4, GALNT2, GNA11, RAVER1, LMF2, CHPF2, ITGB5, SURF4, CD81,
MBOAT7, B4GALT1, SH3GL1, ZNF579, GALNT10, LRRC8A, CPTP, NCLN, TM9SF1, CBX6, EZR, INF2, GGN, DAPK3, NACC1, MAP1S, XYLT2, PDGFC, ABCC1, ZYX, TLN1, RAB5C, TMEM256-PLSCR3, MGAT4B, CHST3,
PPARD, COMT, NHSL3, KIAA2013, SLC38A12, PLEKHA2, BCL9L, ZNF503, WDR1, DAG1, MED15, AP2A1, ARHGDIA, SMPD1, AKT1S1, RNPEPL1, JOSD2, ORAI3, SHISA4, ANXA11, MBD3, CIB1, DGKQ, ACTN4, POLR2E,
UBTD1, CYB5R3, MMP14, INPPL1, AGRN, NUDT18, HSPB1, GBA1, DNASE1L1, FZD2, MAPKAPK2, GLIS2, CNN2, ENDOD1, BCKDK, RAB11FIP5, TRIP6, GNG12, TMEM102, SLC16A3, SLC39A13, NINJ1, ABHD17A, EFEMP2, ZNF837,
ABL1, MARVELD1, SORBS3, STX4, PIEZO1, ZBTB47, CASTOR1, MVP, GPC1, DHX58, TOR4A, TAX1BP3, CHST14, SEPTIN9, SUSD5, ADAM9, UNC93B1, ACTN1, TSPO, CTSD, FZD6, PTPA, TBC1D2B, TTYH3, ELOVL1,
POFUT2, CD151, SLC35C1, RNH1, ARHGAP1, MET, RAB34, ARHGAP23, TMEM250, MAP3K11, DDOST, FBXW5, ICAM3, FHL3, RAB32, SGMS2, RHBDF1, SLC38A10, AHR, BRI3, MGAT1, HPS1, DDA1, PPP1R9B, PLEC,
NDST1, AP5B1, CASKIN2, PCNX3, AGPAT2, RFX1, SHB, COL8A1, COPZ2, QSOX1, ZNF524, EHD2, PLPP4, NTN4, ERCC2, ANXA5, PLXNB2, YIPF2, SKI, SEMA3C, PLA2G15, TNFRSF1A, TMEM184B, CRTAP, PARP3,
FAM120A, STK11, CCDC102A, CAPN1, ATG2A, PTTG1IP, LMAN2, ZBTB42, CANT1, PARVA, DAP, ZDHHC7, NR1H2, NAGS, PPP6R1, ARPC4, LAMP1, GNB2, MYL12B, TRIM8, LZTS2, TRADD, RP11-295K3.1, RAB43, ANTXR1,
CRAT, LDLRAD2, PDLIM5, AC018755.16, RNF224, KDELR2, LATS2, CENPB, PLS3, CTSB, CMC4, NFIC, PIGQ, IKBKG, VASN, MICALL1, MSN, SNX33, FLNA, IGFBP7, DMRTA1, MYL9, HLA-C, LTBP3, UNC45A,
TUBB6, FSTL1, PRKCSH, SIX5, VCL, HOMER3, CSNK1G2, PDLIM7, SCAMP2, TSPAN4, NOTCH2, TBC1D9B, TMEM121, MAP7D1, ADAT3, CCDC9B, ILK, CCDC61, SLC29A1, TMEM115, ZNF668, TMEM185B, TRAM2, CHPF, RRAS,
SH3RF2, ANKRD2, CTB-50L17.10, AP2S1, PLOD1, P4HB, DCTD, GIT1, UBXN6, ALDH1B1, CSF1, PIGT, TMEM129, DNAJB12, RELA, TMEM214, PFKL, MAP3K6, MICALL2, LOXL1, SLC25A1, CELSR1, SERPINH1, SLC16A13, ZNF865,
XKR8, GAS2L1, PLXNB3, NFIX, BMP1, SNAPC2, FAH, CTXN1, LIMK1, ITGA7, TMED9, CD164, BAG3, MOGS, EHD1, SLC35B2, LRFN3, TIMM13, SCARF2, MXRA8, WBP1L, NUCB1, EXT2, ZNF575, C1QTNF12

Transcription factor: NACC2 (NACC family member 2)
